Organism: Homo sapiens
Source: Alliance of Genome Resources disease annotations
Evidence codes: IAGP association of genotype and phenotype

Associated genes (1):
- ELOVL4 (ELOVL fatty acid elongase 4): implicated, IAGP

Disease: spinocerebellar ataxia 34
An autosomal dominant cerebellar ataxia that is characterized by papulosquamous, ichthyosiform plaques at birth and progressive ataxia, dysarthria, nystagmus and hyporeflexia, has material basis in mutation in the ELOVL4 gene.
Identifier: DOID:0050981
Synonyms: erythrokeratodermia - ataxia; erythrokeratodermia with ataxia; Giroux Barbeau syndrome; spinocerebellar ataxia type 34
Parent terms: is a autosomal dominant cerebellar ataxia; is a Genetic Skin Diseases
